# BACE2

Organism: Homo sapiens
Source: Harmonizome dataset Pathway Commons Protein-Protein Interactions
Set type: interacting protein
Association: protein-protein associations from low-throughput or high-throughput protein-protein interaction data
Measurement: association by data aggregation

beta-site APP-cleaving enzyme 2. This gene encodes an integral membrane glycoprotein that functions as an aspartic protease. The encoded protein cleaves amyloid precursor protein into amyloid beta peptide, which is a critical step in the etiology of Alzheimer's disease and Down syndrome. The protein precursor is further processed into an active mature peptide. Alternative splicing results in multiple transcript variants. [provided by RefSeq, Jul 2013] (NCBI Entrez Gene Database, 25825)

Genes (4):
APP, GGA1, GGA2, UBC

Link: http://www.ncbi.nlm.nih.gov/gene/25825
